# CHST2

Organism: Homo sapiens
Source: miEAA, NPInter mature

microRNAs (41):
- hsa-miR-4265
- hsa-miR-378a-3p
- hsa-miR-3158-3p
- hsa-miR-203a-3p
- hsa-miR-516b-3p
- hsa-miR-633
- hsa-miR-126-3p
- hsa-miR-516a-3p
- hsa-miR-196b-3p
- hsa-miR-422a
- hsa-miR-27a-3p
- hsa-miR-378c
- hsa-miR-1238-3p
- hsa-miR-374b-3p
- hsa-miR-1468-5p
- hsa-miR-374a-3p
- hsa-miR-541-3p
- hsa-miR-378b
- hsa-miR-382-3p
- hsa-miR-3120-3p
- hsa-miR-3121-3p
- hsa-miR-3145-3p
- hsa-miR-944
- hsa-miR-616-3p
- hsa-miR-299-3p
- hsa-miR-147a
- hsa-miR-2277-3p
- hsa-miR-4302
- hsa-miR-627-5p
- hsa-miR-888-3p
- hsa-miR-34b-3p
- hsa-miR-1269a
- hsa-miR-373-3p
- hsa-miR-345-5p
- hsa-miR-514a-3p
- hsa-miR-4296
- hsa-miR-369-3p
- hsa-miR-654-3p
- hsa-miR-545-3p
- hsa-miR-595
- hsa-miR-4322
